# primary pigmented nodular adrenocortical disease 2

Organism: Rattus norvegicus
Source: Alliance of Genome Resources disease annotations
Evidence codes: IEA electronic annotation

A primary pigmented nodular adrenocortical disease that has material basis in heterozygous mutation in the PDE11A gene on chromosome 2q31.2.

Associated genes (1):
- Pde11a (phosphodiesterase 11A): implicated via orthology, IEA based on PDE11A (Hsa)

Identifier: DOID:0070547
Synonyms: adrenal Cushing syndrome, due to PPNAD2; Pigmented Micronodular Adrenocortical Disease, Primary, 2; PPNAD2
Parent terms: is a autosomal dominant disease; is a primary pigmented nodular adrenocortical disease
